Organism: Homo sapiens
Source: TargetScan Human 7.2
Method: predicted from conserved seed matches in 3' UTRs; 8mer sites are usually the strongest, then 7mer-m8 and 7mer-A1

Predicted targets whose best site is 7mer-a1 (89):
- RND2 (Rho family GTPase 2)
- RBM7 (RNA binding motif protein 7)
- LYN (LYN proto-oncogene, Src family tyrosine kinase)
- CNTNAP5 (contactin associated protein family member 5)
- ATP5MF-PTCD1 (ATP5MF-PTCD1 readthrough)
- ANKH (ANKH inorganic pyrophosphate transport regulator)
- SREK1 (splicing regulatory glutamic acid and lysine rich protein 1)
- MON2 (MON2 regulator of endosome-to-Golgi trafficking)
- FSTL4 (follistatin like 4)
- DHX30 (DExH-box helicase 30)
- BHLHE41 (basic helix-loop-helix family member e41)
- RNF11 (ring finger protein 11)
- MPZL1 (myelin protein zero like 1)
- ITGB3BP (integrin subunit beta 3 binding protein)
- GPATCH2L (G-patch domain containing 2 like)
- DNAJC18 (DnaJ heat shock protein family (Hsp40) member C18)
- RERE (arginine-glutamic acid dipeptide repeats)
- LARP1 (La ribonucleoprotein 1, translational regulator)
- ATP2B2 (ATPase plasma membrane Ca2+ transporting 2)
- GDF6 (growth differentiation factor 6)
- STRN3 (striatin 3)
- CBX5 (chromobox 5)
- RAD51D (RAD51 paralog D)
- RAP2B (RAP2B, member of RAS oncogene family)
- VPS29 (VPS29 retromer complex component)
- NUDCD2 (NudC domain containing 2)
- ZBTB10 (zinc finger and BTB domain containing 10)
- CNTNAP2 (contactin associated protein 2)
- LLPH (LLP homolog, long-term synaptic facilitation factor)
- NACC2 (NACC family member 2)
- PTCD1 (pentatricopeptide repeat domain 1)
- NAA20 (N-alpha-acetyltransferase 20, NatB catalytic subunit)
- HIP1 (huntingtin interacting protein 1)
- DCBLD2 (discoidin, CUB and LCCL domain containing 2)
- COPS7B (COP9 signalosome subunit 7B)
- SH3D19 (SH3 domain containing 19)
- PDE7B (phosphodiesterase 7B)
- PLEKHA3 (pleckstrin homology domain containing A3)
- TMEM200B (transmembrane protein 200B)
- MIER1 (MIER1 transcriptional regulator)
- SCUBE2 (signal peptide, CUB domain and EGF like domain containing 2)
- USP15 (ubiquitin specific peptidase 15)
- EHD3 (EH domain containing 3)
- GFRA1 (GDNF family receptor alpha 1)
- PCGF5 (polycomb group ring finger 5)
- GRID1 (glutamate ionotropic receptor delta type subunit 1)
- SEPHS1 (selenophosphate synthetase 1)
- LRRTM3 (leucine rich repeat transmembrane neuronal 3)
- ZNF280C (zinc finger protein 280C)
- MSANTD4 (Myb/SANT DNA binding domain containing 4 with coiled-coils)
- SLC24A2 (solute carrier family 24 member 2)
- KIF24 (kinesin family member 24)
- GJC1 (gap junction protein gamma 1)
- ANKRD9 (ankyrin repeat domain 9)
- RABL3 (RAB, member of RAS oncogene family like 3)
- CASKIN2 (CASK interacting protein 2)
- GPR26 (G protein-coupled receptor 26)
- SYT11 (synaptotagmin 11)
- SLC25A53 (solute carrier family 25 member 53)
- BTAF1 (B-TFIID TATA-box binding protein associated factor 1)
- U2SURP (U2 snRNP associated SURP domain containing)
- ATRN (attractin)
- PCSK1 (proprotein convertase subtilisin/kexin type 1)
- ZNF592 (zinc finger protein 592)
- MGAT2 (alpha-1,6-mannosyl-glycoprotein 2-beta-N-acetylglucosaminyltransferase)
- REPS2 (RALBP1 associated Eps domain containing 2)
- ULK2 (unc-51 like autophagy activating kinase 2)
- UBE2B (ubiquitin conjugating enzyme E2 B)
- MIDEAS (mitotic deacetylase associated SANT domain protein)
- PAXBP1 (PAX3 and PAX7 binding protein 1)
- TMEM158 (transmembrane protein 158)
- CSRNP3 (cysteine and serine rich nuclear protein 3)
- SEC23B (SEC23 homolog B, COPII component)
- CCDC85C (coiled-coil domain containing 85C)
- COL13A1 (collagen type XIII alpha 1 chain)
- TBX15 (T-box transcription factor 15)
- CYRIA (CYFIP related Rac1 interactor A)
- ZNF207 (zinc finger protein 207)
- DPP10 (dipeptidyl peptidase like 10)
- SOX18 (SRY-box transcription factor 18)
- TAGLN2 (transgelin 2)
- SAMD4A (sterile alpha motif domain containing 4A)
- SNX24 (sorting nexin 24)
- GBX2 (gastrulation brain homeobox 2)
- PREX1 (phosphatidylinositol-3,4,5-trisphosphate dependent Rac exchange factor 1)
- PER1 (period circadian regulator 1)
- GAB1 (GRB2 associated binding protein 1)
- FAF2 (Fas associated factor family member 2)
- WBP11 (WW domain binding protein 11)

Predicted targets whose best site is 7mer-m8 (46):
WASF3, PYGO1, AMFR, MYOD1, SRSF1, CCN1, TAL2, METAP2, TTC14, OIP5, AP1AR, ZNF423, ESR1, OSBPL10, TFCP2, DAAM2, CDH6, CENPU, ATG14, HSPA4L, SLC25A26, IKZF2, MSANTD3, NAA15, EPB41L2,
HOOK3, HMGCS1, HIVEP2, CDYL2, EPB41L1, CCSER1, CUL4B, GRIK2, KMT5B, SFXN5, PFKFB3, PTPN12, LRP1B, TENM1, TMCC1, SMAP1, RPS6KA3, NOL7, LARP4, BORCS7, UBXN7

Predicted targets whose best site is 8mer (48):
APOOL, ATRX, BACH1, CEP57, DNAJB6, DONSON, EDEM1, EIF3J, ERMN, FLJ20373, FMC1-LUC7L2, FOSL2, GABRB2, GLCCI1, GPR180, GPR65, GPSM2, GXYLT2, IQUB, ISL2, ITSN1, KCTD21, KLF6, LMO3, LUC7L2,
MFAP3, NAALADL2, PDE4D, PPIL1, PRICKLE2, RALGAPB, RGS4, RLIM, RPS15A, SEC14L1, SEMA3E, SMG1, ST13, ST6GALNAC5, SUB1, TAFA2, TFAP2B, VAMP7, WBP4, WDFY1, WWC2, XPO4, ZNF24

microRNA family: miR-496.2
